SAGA complex
Schizosaccharomyces pombe, Gene Ontology annotations

A SAGA-type histone acetyltransferase complex that deubiquitinates H2A and/or H2B. This complex is organized into several functional submodules: a structural core including the activator binding module and consisting of ADA1 or a homolog, members of the SPT and TAF protein families as well as promotor recruitment factor TRRAP/TRA1, a histone acetyltransferase (HAT) module consisting of GCN5/KAT2A or PCAF/KAT2B, ADA2, ADA3/NGG1, and SGF29 or homologues thereof, a histone deubiquitinase (DUB) module consisting of ATXN7/SGF73, ATXN7L3/SGF11, ENY2/SUS1 and USP22/UBP8 or homologues thereof, and in some taxa a splicing module consisting of SF3B3 and SF3B5 or homologues thereof (not in fungi). In budding yeast also contains Spt8 which distinguishes it from SAGA-like (SLIK) complex (GO:0046695).

Identifier: GO:0000124
Synonyms: Spt-Ada-Gcn5-acetyltransferase complex
Parent terms: is a SAGA-type complex; is a peptidase complex
Aspect: cellular component
Evidence codes: IBA biological aspect of ancestor; IDA direct assay; IEA electronic annotation; IPI physical interaction

Genes annotated directly (19):
- ada2 (SAGA complex subunit Ada2): part of, IDA PMID:19056896; IPI PMID:19056896; IPI with hfi1 (existence overlaps cellular response to nitrogen starvation) PMID:29079657; IPI with hfi1 (existence overlaps single-celled organism vegetative growth phase) PMID:29079657
- gcn5 (SAGA complex histone acetyltransferase catalytic subunit Gcn5): part of, IDA PMID:11279037; IDA PMID:19056896; IPI PMID:19056896; IPI with hfi1 (existence overlaps cellular response to nitrogen starvation) PMID:29079657; 1 more
- hfi1 (SAGA complex subunit Hfi1/Ada1): part of, IDA PMID:19056896; IPI PMID:19056896; IPI with gcn5 (existence overlaps cellular response to nitrogen starvation) PMID:29079657; IPI with gcn5 (existence overlaps single-celled organism vegetative growth phase) PMID:29079657; 2 more
- ngg1 (SAGA complex subunit Ngg1/Ada3): part of, IDA PMID:19056896; IPI PMID:19056896; IPI with hfi1 (existence overlaps cellular response to nitrogen starvation) PMID:29079657; IPI with hfi1 (existence overlaps single-celled organism vegetative growth phase) PMID:29079657; 1 more
- sgf11 (SAGA complex deubiquitinating submodule subunit Sgf11): part of, IDA PMID:19056896; IPI PMID:19056896; IPI with hfi1 (existence overlaps cellular response to nitrogen starvation) PMID:29079657; IPI with hfi1 (existence overlaps single-celled organism vegetative growth phase) PMID:29079657; 1 more
- sgf29 (SAGA complex subunit Sgf29): part of, IDA PMID:19056896; IPI PMID:19056896; IDA PMID:26401015; IPI with hfi1 (existence overlaps cellular response to nitrogen starvation) PMID:29079657; 3 more
- sgf73 (SAGA complex deubiquitinating submodule subunit Sgf73): part of, IDA PMID:19056896; IPI PMID:19056896; IPI with hfi1 (existence overlaps cellular response to nitrogen starvation) PMID:29079657; IPI with hfi1 (existence overlaps single-celled organism vegetative growth phase) PMID:29079657; 2 more
- spt20 (SAGA complex subunit Spt20): part of, IDA PMID:19056896; IPI PMID:19056896; IPI with hfi1 (existence overlaps cellular response to nitrogen starvation) PMID:29079657; IPI with hfi1 (existence overlaps single-celled organism vegetative growth phase) PMID:29079657; 1 more
- spt3 (SAGA complex subunit Spt3): part of, IDA PMID:19056896; IPI PMID:19056896; IPI with hfi1 (existence overlaps cellular response to nitrogen starvation) PMID:29079657; IPI with hfi1 (existence overlaps single-celled organism vegetative growth phase) PMID:29079657; 2 more
- spt7 (SAGA complex bromodomain subunit Spt7): part of, IDA PMID:19056896; IPI PMID:19056896; IPI with hfi1 (existence overlaps cellular response to nitrogen starvation) PMID:29079657; IPI with hfi1 (existence overlaps single-celled organism vegetative growth phase) PMID:29079657; 2 more
- spt8 (SAGA complex subunit Spt8): part of, IDA PMID:19056896; IPI PMID:19056896; IPI with hfi1 (existence overlaps cellular response to nitrogen starvation) PMID:29079657; IPI with hfi1 (existence overlaps single-celled organism vegetative growth phase) PMID:29079657; 1 more
- sus1 (SAGA complex deubiquitinating submodule subunit, TREX complex subunit Sus1): part of, IDA PMID:19056896; IPI PMID:19056896; IPI with hfi1 (existence overlaps cellular response to nitrogen starvation) PMID:29079657; IPI with hfi1 (existence overlaps single-celled organism vegetative growth phase) PMID:29079657; 2 more
- taf10 (SAGA complex/transcription factor TFIID complex subunit Taf10): part of, IDA PMID:19056896; IPI PMID:19056896; IPI with hfi1 (existence overlaps cellular response to nitrogen starvation) PMID:29079657; IPI with hfi1 (existence overlaps single-celled organism vegetative growth phase) PMID:29079657; 1 more
- taf12 (SAGA complex/transcription factor TFIID complex subunit A Taf12): part of, IDA PMID:19056896; IPI PMID:19056896; IPI with hfi1 (existence overlaps cellular response to nitrogen starvation) PMID:29079657; IPI with hfi1 (existence overlaps single-celled organism vegetative growth phase) PMID:29079657; 1 more
- taf5 (transcription initiation factor TFIID subunit 5): part of, IDA PMID:11279037; IDA PMID:11972332; IDA PMID:19056896; IPI PMID:19056896; 3 more
- taf6 (TATA-binding protein-associated factor TAF6): part of, IDA PMID:11972332; IDA PMID:19056896; IPI PMID:19056896; IPI with hfi1 (existence overlaps cellular response to nitrogen starvation) PMID:29079657; 2 more
- taf9 (SAGA complex/transcription factor TFIID complex subunit Taf9): part of, IDA PMID:19056896; IPI PMID:19056896; IPI with hfi1 (existence overlaps cellular response to nitrogen starvation) PMID:29079657; IPI with hfi1 (existence overlaps single-celled organism vegetative growth phase) PMID:29079657; 1 more
- tra1 (SAGA complex, phosphatidylinositol pseudokinase subunit Tra1): part of, IDA PMID:19056896; IPI PMID:19056896; IPI with hfi1 (existence overlaps cellular response to nitrogen starvation) PMID:29079657; IPI with hfi1 (existence overlaps single-celled organism vegetative growth phase) PMID:29079657; 1 more
- ubp8 (SAGA complex ubiquitin Ubp8): part of, IDA PMID:19056896; IPI PMID:19056896; IPI with tra1 PMID:20838651; IPI with hfi1 (existence overlaps cellular response to nitrogen starvation) PMID:29079657; 1 more
